Organism: Homo sapiens
Source: Harmonizome dataset GO Biological Process Annotations 2015
Set type: biological process

Genes (11):
- CAV3 (caveolin 3)
- GJA1 (gap junction protein alpha 1)
- GSK3A (glycogen synthase kinase 3 alpha)
- HDAC2 (histone deacetylase 2)
- NOG (noggin)
- PI16 (peptidase inhibitor 16)
- RBP4 (retinol binding protein 4)
- SAV1 (salvador family WW domain containing protein 1)
- TBX5 (T-box transcription factor 5)
- TGFBR2 (transforming growth factor beta receptor 2)
- TP73 (tumor protein p73)

Gene set: negative regulation of heart growth
Any process that decreases the rate or extent of heart growth. Heart growth is the increase in size or mass of the heart. (Gene Ontology, GO_0061117)
Link: http://amigo.geneontology.org/amigo/term/GO:0061117
